Organism: Bos taurus
Source: Gene Ontology annotations
Aspect: molecular function
Evidence codes: IEA electronic annotation

Genes annotated directly (2):
- SCD5: enables, IEA
- FADS2: enables, IEA

Further genes annotated to more specific terms (1):
SCD

GO term: acyl-CoA desaturase activity
Catalysis of the reaction: acyl-CoA + reduced acceptor + O2 = desaturated-acyl-CoA + acceptor + 2 H2O.
Identifier: GO:0016215
Parent terms: is a oxidoreductase activity, acting on paired donors, with oxidation of a pair of donors resulting in the reduction of molecular oxygen to two molecules of water
Child terms with annotated genes: stearoyl-CoA 9-desaturase activity (3); acyl-CoA 6-desaturase activity (1); palmitoyl-CoA 9-desaturase activity (2)
